# Dermal adipocyte, Gonad

Organism: Mus musculus
Source: CellMarker 2.0
Tissue: Gonad
Condition: normal

Marker genes (1):
- Wt1 (WT1 transcription factor): experiment (PMID 31503545)

Papers: Dermal adipose tissue has high plasticity and undergoes reversible dedifferentiation in mice. The Journal of clinical investigation 2019 (PMID 31503545)
